Organism: Mus musculus
Source: miEAA, NPInter mature

microRNAs (16):
- mmu-miR-105
- mmu-miR-1188-5p
- mmu-miR-1198-5p
- mmu-miR-1903
- mmu-miR-1961
- mmu-miR-202-3p
- mmu-miR-22-3p
- mmu-miR-28a-3p
- mmu-miR-291b-3p
- mmu-miR-302a-3p
- mmu-miR-302b-3p
- mmu-miR-3099-3p
- mmu-miR-335-3p
- mmu-miR-484
- mmu-miR-708-3p
- mmu-miR-98-5p

microRNA set: Med6
